Organism: Homo sapiens
Source: miEAA, NPInter mature

microRNAs (1):
hsa-miR-30d-3p

microRNA set: SLC27A1
